# negative regulation of stomach neuroendocrine cell differentiation

Organism: Mus musculus
Source: Gene Ontology annotations
Aspect: biological process
Evidence codes: IMP mutant phenotype

Any process that decreases the rate, frequency or extent of the differentiation of a neuroendocrine cell in the stomach.

Genes annotated directly (1):
- Hes1 (hes family bHLH transcription factor 1): acts upstream of or within, IMP (occurs in stomach glandular region epithelium; negatively regulates stomach neuroendocrine cell differentiation) PMID:18173746

Identifier: GO:0061106
Parent terms: is a inhibition of neuroepithelial cell differentiation; is a negative regulation of neuron differentiation; is a regulation of stomach neuroendocrine cell differentiation; is a negative regulation of enteroendocrine cell differentiation
Regulates: negatively regulates stomach neuroendocrine cell differentiation
